# positive regulation of proteolysis (GO:0045862)

Organism: Drosophila melanogaster
Source: FlyEnrichr library GO Biological Process 2018
Set type: genes annotated to a Gene Ontology biological process

Genes (9):
CtsK2 CtsL1 CG9062 krz CtsK1 STUB1 CtsL2 7B2 sgg
